Transcription factor: DBP (D-box binding PAR bZIP transcription factor)
Species: Homo sapiens
Database: ChEA3 tissue library, other lower GI
Content: genes co-expressed with the factor in samples of this tissue

Co-expressed genes (300):
NME3, UBXN1, PEMT, MZT2B, DNAJC4, C12orf57, USE1, MRPS21, UQCRH, NDUFAF3, PFDN5, NDUFB11, COX6C, WBP1, RPS15A, RNASEH2C, CUTA, RAB24, BAD, PHPT1, COMMD6, MDK, DCTN3, SGF29, SNRPB2,
DPM3, UQCC2, RABAC1, NTHL1, RPP21, THAP7, AP2S1, BEX3, NDUFB10, TMEM256, SNRPD2, FLYWCH2, COPS9, POLR2F, MRPL55, XRCC1, ATP5PO, TMSB4XP4, ING4, DDAH2, HCFC1R1, TMA16, ERCC1, TOMM7, MRPL57,
SELENOH, ELOB, PARK7, PNKD, WDR83OS, LSM7, RBMX2, SEZ6L2, NBDY, COX7C, SIVA1, ELOF1, CSNK2B, ARF5, ISOC2, SNRPD3, RPL18, NDUFB8, S100A13, BANF1, MRPL48, POU2AF3, TIMM13, LDOC1, RPS21,
SF3A2, ZNHIT1, FUZ, NHP2, RPL37, POLR2I, RPS28, TIMM8B, TADA3, DGCR6L, MYG1, SNRPN, MRPL40, RPS13, RNASEK, TECR, ATP5PF, UXT, ATP5MG, NDUFB7, SF3B6, NDUFA12, CHID1, PAM16, ATP5MF,
PPIH, COX8A, RPL36AL, NDUFA13, RAMP2, FAU, MPG, GPS1, IFI27L2, FRG1, RPL34, SNHG32, MRPL51, PIN1, RBM42, DRAP1, RFXANK, FMC1, POP5, YIF1A, UBL7, SCNM1, F10, PSMB1, RPS29,
POLR2G, COX4I1, COX7A1, SCAND1, FAM32A, RPL36, MZT2A, REX1BD, IFT43, TRAPPC1, PLTP, OTUB1, EIF3G, NDUFAF2, RPS15, TOMM6, ATOX1, NDUFB2, PIN4, PSMB7, RPS9, DHPS, MYL6B, RBX1, BTF3,
AC016739.2, SNRPD1, COPS6, MRPL43, RPS23, TMEM219, NDUFA2, SFI1, NDUFA6, CCDC51, NEDD8, NDUFB9, CZIB, NAA38, KRTCAP2, NDUFA11, TMED1, NABP2, MRPS24, STOML2, ZNF446, MRPL34, THAP3, ANAPC11, APOBEC3C,
MRPL24, SWI5, ATP5MC2, AC012314.1, AC012314.2, AC012314.3, AC012314.4, AC012314.5, AC012314.6, APRT, TMEM18, IDH3G, PMS2P4, HAX1, EIF3K, BCKDK, RPS12, RPL26L1, SSR4, FXYD1, MEA1, ATP6V1F, RPL38, NUDT1, LAMTOR4,
SELENOW, USP11, ERGIC3, TXN2, NSA2, SNRPA, MRPL4, NDUFS3, NUBP2, HIGD2A, NDUFS5, MLST8, TBCA, COX6B1, TRAPPC2L, SPCS1, SAP18, CCDC124, SEC11A, NSMCE1, GPANK1, SPAG7, DYNLL1, TIMM44, LSM3,
TRMT112, ROMO1, RPL29, SSR2, NRM, DNAJC19, VPS28, CMSS1, UQCC3, ATP5MJ, POLR2L, PTRHD1, DGUOK, MRPL53, TMEM258, MRPL2, A1BG, GET3, TAF11, PET100, CCDC59, SPSB3, RPL19, PQBP1, CIAO2B,
RPS27L, RPS14, TMEM223, RPS5, FIS1, AIP, RP11-195F19.5, CCS, NAXE, RABGGTA, BACC1, BBLN, PDRG1, PSMC3, UQCR11, CLTA, RFX1, SNU13, RPS8, PSMB6, RPL30, R3HCC1, KDELR1, GPX7, MRPL27,
TCEA2, DPM2, BCKDHA, NME1, AKT1S1, MRPL20, NMRAL1, RPS17, CTC-487M23.8, LINC02572, IFT22, PSME1, ABHD14B, EEF1D, GABARAP, COPE, COMMD1, NOSIP, STX8, SUPT4H1, FSAF1, NDUFS8, EMC6, YIPF3, ATP5MC1
